Organism: Homo sapiens
Source: Alliance of Genome Resources disease annotations
Evidence codes: IAGP association of genotype and phenotype

Associated genes (1):
- CCDC34 (coiled-coil domain containing 34): implicated, IAGP

Disease: spermatogenic failure 76
A spermatogenic failure characterized by oligoasthenoteratozoospermia that has material basis in homozygous mutation in the CCDC34 gene on chromosome 11p14.1.
Identifier: DOID:0070575
Synonyms: SPGF76
Parent terms: is a autosomal recessive disease; is a spermatogenic failure
